# transcription factor TFIIF complex

Organism: Caenorhabditis elegans
Source: Gene Ontology annotations
Aspect: cellular component
Evidence codes: IBA biological aspect of ancestor; IEA electronic annotation

A general transcription initiation factor which in humans consists of a heterodimer of an alpha and a beta subunit. Helps recruit RNA polymerase II to the initiation complex and promotes translation elongation.

Genes annotated directly (2):
- gtf-2F1 (Transcription initiation factor IIF subunit alpha): part of, IBA
- gtf-2F2 (General transcription factor IIF subunit 2): part of, IEA; IBA

Identifier: GO:0005674
Parent terms: is a RNA polymerase II transcription regulator complex; part of RNA polymerase II, holoenzyme
